# RPP30

Organism: Homo sapiens
Source: Enrichr library BioPlex 2017
Set type: proteins that physically interact with the named protein or belong to its complex
Resource: http://bioplex.hms.harvard.edu/

Genes (12):
RPP25, C18ORF21, RMP64, POP1, RPP25L, RPP40, RPP38, RPP21, POP7, POP5, RPP14, POP4
